Organism: Homo sapiens
Source: Harmonizome dataset NURSA Protein Complexes
Set type: protein complex
Association: protein-protein complex associations by identification of protein in complex recovered using IP-MS
Measurement: protein complex by immuno-precipitation followed by mass spectrometry

Genes (122):
TRAFD1 C4B FHL3 SUMO2 RBBP4 HSPB1 HSPA1B NUDC NDRG1 MSH2 LIMCH1 KIF23 TTK NUMBL ANLN DCD EEF1A1 MYBL1 LIN54 PFKP RUVBL1 RUVBL2 SPICE1 HSPA8 RIF1
HSPA2 EHD4 FLYWCH2 SEPTIN9 EEF1A2 EPRS1 DDX39A IQGAP1 SEC16A WRNIP1 CNOT1 SAR1A TRIM28 DST COPA CCAR2 DLAT LIN37 TNPO1 CCT5 HSPA6 CCT3 MAP7 MYH9 ABCF3
TUBB6 TK1 CCT8 MSH6 HCFC2 SCAF8 EIF4G1 SNRNP200 MAD1L1 RANGAP1 PCBP1 LMNA MATR3 TUBB4B TARDBP SEPTIN2 PARP1 CCT6A DSP TUBB EIF4A3 PATL1 HSP90AA1 FRY KIF2C
TUBA1C AFG2A CCT2 RFC5 RFC3 PFKM ARHGEF2 GCN1 HSP90AB1 RPL10 RBBP7 HSPA1L XPO4 PCBP2 UBAP2L TUBA3E RAD51AP1 RPA1 HSPA5 TUBB2A KDM1A ACTG2 TUBGCP2 CAPNS1 TUBB7P
NUP153 HNRNPK MICU1 LIN9 DDX46 RACGAP1 CCT7 IGFBP3 PAPSS2 CDK2 HCFC1 HNRNPM HNRNPU TUBA4A MYBL2 KCTD9 FLNA FN1 XRCC6 GTF2I RAD50 KIFC1

Gene list: BL5590 (MYBL2)
